Gene list: Tight junction
Species: Danio rerio
Database: FishEnrichr library KEGG 2019
Set type: genes taking part in a curated pathway

Genes (203):
map3k1, nf2b, cftr, smyhc1, cdc42l2, cldn15la, dlg1b, epb41l4b, myl12.2, prkacbb, prkag2a, jam2a, cldna, tjap1, jam3b, cldn18, cldn15a, myl2b, mapk8b, tuba1a, ppp2r2bb, cldn1, popdc1, tjp2a, myh11a,
ppp2r1bb, micall2a, myhz1.1l, tiam1a, magi1b, tjp1b, tuba1b, prkaa2, rap1ab, prkab1b, prkcz, myhc4, zgc:123298, cldnf, cgnl1, actb1, rock2a, amotl2a, mapk10, erbb2, wasb, nherf1a, zgc:101810, nherf1b, actr3b,
tuba8l4, ppp2cab, cttn, tuba5, mpdz, wasla, cldnd, myl2a, marveld3, vaspb, hcls1, arhgef18b, arhgef18a, wasa, cldn2, cldn10a, pard6ga, myhz2, actr3, mpp4b, itgb1b.2, rap2c, cldn3c, myhz1.1, map3k5,
dlg1a, nedd4l, ppp2r2ca, msna, prkag1, ppp2r1ba, prkceb, rhocb, cdk4, ppp2cb, cldn11a, cldn8.1, stk11, marveld2a, cldne, ppp2r2ab, zgc:153867, cdc42l, actr2b, ppp2r2cb, rab8a, myh9a, nf2a, rab13, amotl1,
cldn7b, itgb1b, tuba8l3, pals1a, scrib, afdna, myl9a, rapgef2b, myl12.1, prkci, actn4, crb3a, myl6, llgl2, pard6b, sympk, mapk9, dlg2, hspa4a, rock2b, cldnb, rab8b, prkaa1, myh9b, ppp2caa,
cacna1da, whamm, cldn5b, ppp2r2d, prkacab, prkab1a, dlg3, pard6gb, synpo, actb2, myh10, llgl1, prkag2b, rhoab, ppp2r2aa, runx1, mapk8a, tuba7l, si:ch211-1i11.3, map2k7, ezrb, prkacaa, cldng, prkcea, rhoaa,
rhoac, tjp3, pard6a, waslb, igsf5a, mpp4a, prkacba, myh6, si:ch211-191a24.4, hspa4b, src, prkag3a, cldn19, itgb1a, myl9b, ccnd1, arhgap17b, rap1aa, cldnj, tuba4l, ocln1, cgnb, prkag3b, oclna, cldn11b,
prkab2, cldn3d, patj, micall2b, cldn5a, arhgef2b, vaspa, cldnk, pcna, pard3ab, amotl2b, f11r.1, jun, actr2a, actn1, tuba2, cldn20, oclnb, zgc:153713, cldn23.2, tuba1c, cldn7a, cdc42, cldn15lb, gata4,
tuba8l2, rapgef6, amot
